# leukocyte tethering or rolling

Organism: Canis lupus familiaris
Source: Gene Ontology annotations
Aspect: biological process
Evidence codes: IBA biological aspect of ancestor; IEA electronic annotation

Transient adhesive interactions between leukocytes and endothelial cells lining blood vessels. Carbohydrates on circulating leukocytes bind selectins on the vessel wall causing the leukocytes to slow down and roll along the inner surface of the vessel wall. During this rolling motion, transitory bonds are formed and broken between selectins and their ligands. Typically the first step in cellular extravasation (the movement of leukocytes out of the circulatory system, towards the site of tissue damage or infection).

Genes annotated directly (4):
- PODXL2 (podocalyxin like 2): involved in, IBA; IEA
- SELE (selectin E): involved in, IBA
- SELL (selectin L): involved in, IBA; IEA
- SELPLG (selectin P ligand): involved in, IBA; IEA

Genes annotated directly: involved in, IEA (8):
- ADD2 (adducin 2)
- CX3CR1 (C-X3-C motif chemokine receptor 1)
- GCNT1 (glucosaminyl (N-acetyl) transferase 1)
- ITGA4 (integrin subunit alpha 4)
- ITGB7 (integrin subunit beta 7)
- JAM2 (junctional adhesion molecule 2)
- MADCAM1 (mucosal vascular addressin cell adhesion molecule 1)
- TNF (tumor necrosis factor)

Identifier: GO:0050901
Parent terms: is a leukocyte adhesion to vascular endothelial cell; part of cellular extravasation
